# SB-736715

Organism: Homo sapiens
Source: Probes & Drugs

Targets (67):
- CDK9 (cyclin dependent kinase 9): inhibitor; biochemical pActivity 5.7
- DCK (deoxycytidine kinase): inhibitor; biochemical pActivity 5.64
- AAK1 (AP2 associated kinase 1): inhibitor; biochemical pActivity 5.81
- FRK (fyn related Src family tyrosine kinase): inhibitor; biochemical pActivity 5.99
- PRKAG2 (protein kinase AMP-activated non-catalytic subunit gamma 2): inhibitor; biochemical pActivity 5.95
- TTK (TTK protein kinase): inhibitor; biochemical pActivity 5.94
- IRAK4 (interleukin 1 receptor associated kinase 4): inhibitor; biochemical pActivity 5.66
- LYN (LYN proto-oncogene, Src family tyrosine kinase): inhibitor; biochemical pActivity 5.85
- IRAK3 (interleukin 1 receptor associated kinase 3): inhibitor; biochemical pActivity 5.89
- PIP4K2C (phosphatidylinositol-5-phosphate 4-kinase type 2 gamma): inhibitor; biochemical pActivity 6.12
- MAPK8 (mitogen-activated protein kinase 8): inhibitor; biochemical pActivity 5.74
- STK16 (serine/threonine kinase 16): inhibitor; biochemical pActivity 5.84
- CDC42BPG (CDC42 binding protein kinase gamma): inhibitor; biochemical pActivity 6.12
- HCK (HCK proto-oncogene, Src family tyrosine kinase): inhibitor; biochemical pActivity 5.98
- CDK17 (cyclin dependent kinase 17): inhibitor; biochemical pActivity 5.92
- AKT2 (AKT serine/threonine kinase 2): inhibitor; biochemical pActivity 5.87
- STK26 (serine/threonine kinase 26): inhibitor; biochemical pActivity 5.84
- ACVR1B (activin A receptor type 1B): inhibitor; biochemical pActivity 6.05
- PIK3C3 (phosphatidylinositol 3-kinase catalytic subunit type 3): inhibitor; biochemical pActivity 5.92
- PIK3C2A (phosphatidylinositol-4-phosphate 3-kinase catalytic subunit type 2 alpha): inhibitor; biochemical pActivity 5.98
- PIK3CB (phosphatidylinositol-4,5-bisphosphate 3-kinase catalytic subunit beta): inhibitor; biochemical pActivity 5.96
- MTOR (mechanistic target of rapamycin kinase): inhibitor; biochemical pActivity 6.26
- SRC (SRC proto-oncogene, non-receptor tyrosine kinase): inhibitor; biochemical pActivity 5.95
- PIM1 (Pim-1 proto-oncogene, serine/threonine kinase): inhibitor; biochemical pActivity 6.04
- PIK3CD (phosphatidylinositol-4,5-bisphosphate 3-kinase catalytic subunit delta): inhibitor; biochemical pActivity 7.07
- AKT1 (AKT serine/threonine kinase 1): inhibitor; biochemical pActivity 5.79
- TEC (tec protein tyrosine kinase): inhibitor; biochemical pActivity 5.88
- CDK16 (cyclin dependent kinase 16): inhibitor; biochemical pActivity 5.69
- SYK (spleen associated tyrosine kinase): inhibitor; biochemical pActivity 5.73
- PRKCI (protein kinase C iota): inhibitor; biochemical pActivity 5.7
- STK4 (serine/threonine kinase 4): inhibitor; biochemical pActivity 5.82
- IKBKE (inhibitor of nuclear factor kappa B kinase subunit epsilon): inhibitor; biochemical pActivity 5.76
- PIK3CG (phosphatidylinositol-4,5-bisphosphate 3-kinase catalytic subunit gamma): inhibitor; biochemical pActivity 7.04
- NLK (nemo like kinase): inhibitor; biochemical pActivity 5.78
- YES1 (YES proto-oncogene 1, Src family tyrosine kinase): inhibitor; biochemical pActivity 6.07
- PHKG2 (phosphorylase kinase catalytic subunit gamma 2): inhibitor; biochemical pActivity 5.71
- RPS6KA6 (ribosomal protein S6 kinase A6): inhibitor; biochemical pActivity 5.99
- MAP4K3 (mitogen-activated protein kinase kinase kinase kinase 3): inhibitor; biochemical pActivity 5.65
- MAP2K2 (mitogen-activated protein kinase kinase 2): inhibitor; biochemical pActivity 5.66
- PRKCD (protein kinase C delta): inhibitor; biochemical pActivity 5.62
- ATM (ATM serine/threonine kinase): inhibitor; biochemical pActivity 6.84
- DYRK1A (dual specificity tyrosine phosphorylation regulated kinase 1A): inhibitor; biochemical pActivity 5.65
- FYN (FYN proto-oncogene, Src family tyrosine kinase): inhibitor; biochemical pActivity 6.0
- PRKD2 (protein kinase D2): inhibitor; biochemical pActivity 5.77
- MST1R (macrophage stimulating 1 receptor): inhibitor; biochemical pActivity 5.71
- MAPK11 (mitogen-activated protein kinase 11): inhibitor; biochemical pActivity 5.75
- RIPK3 (receptor interacting serine/threonine kinase 3): inhibitor; biochemical pActivity 5.72
- STK3 (serine/threonine kinase 3): inhibitor; biochemical pActivity 5.63
- PI4KA (phosphatidylinositol 4-kinase alpha): inhibitor; biochemical pActivity 5.93
- PIM2 (Pim-2 proto-oncogene, serine/threonine kinase): inhibitor; biochemical pActivity 5.95
- EIF2AK1 (eukaryotic translation initiation factor 2 alpha kinase 1): inhibitor; biochemical pActivity 5.72
- PYGL (glycogen phosphorylase L): inhibitor; biochemical pActivity 5.79
- CSNK1A1 (casein kinase 1 alpha 1): inhibitor; biochemical pActivity 5.7
- PRKAG1 (protein kinase AMP-activated non-catalytic subunit gamma 1): inhibitor; biochemical pActivity 5.83
- MAPK9 (mitogen-activated protein kinase 9): inhibitor; biochemical pActivity 5.71
- STK11 (serine/threonine kinase 11): inhibitor; biochemical pActivity 5.81
- TP53RK (TP53 regulating kinase): inhibitor; biochemical pActivity 5.71
- ILK (integrin linked kinase): inhibitor; biochemical pActivity 5.7
- PLK4 (polo like kinase 4): inhibitor; biochemical pActivity 5.95
- CSNK1G3 (casein kinase 1 gamma 3): inhibitor; biochemical pActivity 5.69
- PIM3 (Pim-3 proto-oncogene, serine/threonine kinase): inhibitor; biochemical pActivity 5.86
- TTN (titin): inhibitor; biochemical pActivity 5.73
- CSNK1G1 (casein kinase 1 gamma 1): inhibitor; biochemical pActivity 5.96
- EPHA7 (EPH receptor A7): inhibitor; biochemical pActivity 5.68
- GRK6 (G protein-coupled receptor kinase 6): inhibitor; biochemical pActivity 5.66
- ATR (ATR checkpoint kinase): inhibitor; biochemical pActivity 6.04
- MAP2K1 (mitogen-activated protein kinase kinase 1): inhibitor; biochemical pActivity 5.7
